Organism: Caenorhabditis elegans
Source: Alliance of Genome Resources disease annotations
Evidence codes: IEA electronic annotation

Associated genes (5):
- F46H5.4 (C2 DOCK-type domain-containing protein): implicated via orthology, IEA based on DOCK6 (Hsa)
- glp-1 (glp-1/Notch intracellular domain): implicated via orthology, IEA based on NOTCH1 (Hsa)
- H12D21.10 (EGF domain-specific O-linked N-acetylglucosamine transferase;Heparan N-sulfatase): implicated via orthology, IEA based on EOGT (Hsa)
- lag-1 (Suppressor of hairless protein homolog): implicated via orthology, IEA based on Su(H) (Dme)
- lin-12 (lin-12/Notch intracellular domain): implicated via orthology, IEA based on NOTCH1 (Hsa)

Disease: Adams-Oliver syndrome
A syndrome characterized by defects of the scalp (aplasia cutis congenita), abnormalities of the fingers, toes, arms and legs.
Identifier: DOID:0060227
Synonyms: absence defect of limbs, scalp, and skull; AOS; aplasia cutis congenita, congenital heart defect, and frontonasal cysts; aplasia cutis congenita with terminal transverse limb defects; aplasia cutis of the scalp; congenital defect of skull and scalp
Parent terms: is a ectodermal dysplasia; is a syndrome; is a scalp dermatosis; is a Congenital Limb Deformities
Child terms with annotated genes: Adams-Oliver syndrome 3 (1)
